Organism: Homo sapiens
Source: miEAA, miRWalk GO mature

microRNAs (17):
hsa-miR-1256, hsa-miR-126-3p, hsa-miR-146a-5p, hsa-miR-148b-3p, hsa-miR-155-5p, hsa-miR-17-3p, hsa-miR-17-5p, hsa-miR-19a-3p, hsa-miR-200a-3p, hsa-miR-203a-3p, hsa-miR-221-3p, hsa-miR-222-3p, hsa-miR-26b-5p, hsa-miR-31-5p, hsa-miR-335-5p, hsa-miR-584-5p, hsa-miR-615-3p

microRNA set: GO0050901 leukocyte tethering or rolling
